# TCF12 (transcription factor 12)

Organism: Homo sapiens
Source: ChEA3 tissue library, prostate
Content: genes co-expressed with the factor in samples of this tissue

Co-expressed genes (300):
SOS2, RALGAPA1, SLF2, CCSER2, LRP6, SOS1, HIPK3, SUPT20H, NF1, MEF2A, NHLRC2, MYO9A, SMG1, RBM26, VPS36, PIAS1, BRAF, MRTFB, VPS13C, LRCH1, PICALM, RALGAPB, AKAP11, KLF12, EPG5,
ARHGAP12, DENND4A, SETX, NIPBL, HELZ, ATF7IP, COG5, ZNF407, GPATCH2L, MED13L, SMAD4, RORA, FOXO1, RESF1, RFX7, GPR18, ARHGEF12, USP34, LATS2, RIMKLB, MARF1, KMT2A, WAPL, DOCK9, MIB1,
NBEA, BRWD3, SP1, TCP11L2, BTRC, PIBF1, RFFL, RICTOR, ASH1L, RASGRP1, DMTF1, ATG2B, SMG1P3, MED13, CHD9, NIBAN1, PDE8A, ERC1, LNPEP, LRRK2, MAML2, GABPB1, RNF169, SIK3, MGA,
PTAR1, DICER1, CRYBG3, CCNJ, ATXN7, MLLT10, GRIP1, TP53BP1, ARIH1, ANO6, PTPN21, BACH1, CRLF3, QRSL1P3, OMG, PCM1, DDX18P1, FNDC3A, AC092881.1, N4BP2L2, GNAQ, PELI2, CHD2, CDK17, IL6ST,
GPR183, WASHC4, CYLD, STK17B, BLTP1, TFCP2, RAB3IP, TAOK1, RHOBTB3, INO80D, CCDC82, DPP8, USP6NL, RUFY2, DDX17, XRN1, ZNF507, SMG1P1, MACF1, SYNE2, AHNAK, MON2, SPG11, ZBTB38, INTS6,
TTBK2, CPLANE1, ZFC3H1, RP11-274B21.1, CREB3L2, WDR20, PPM1A, MTMR10, TRIP11, RC3H1, AKAP13, ZNF609, CEP350, PLEKHA1, MKLN1, TRAPPC8, ERCC6L2, NEK3, SPTLC2, ZNF227, TCF7L2, VWA8, PHC3, KLF3, KANSL1,
PYGO1, ATM, SLMAP, ZNF655, FMN1, DYRK1A, ARHGAP21, FARP1, TET2, DCLK1, TAS2R30, STRN, UTY, TMEM106B, NCOA3, RBFOX2, LPP, CNTRL, GALC, TEAD1, FRYL, CPD, DACH1, RSPRY1, DIS3,
PAWR, FBXL20, DIXDC1, PTPRG, ABCA5, MEGF11, KDM7A, PHACTR2, PARVA, SMAD2, PCNX1, RAB8B, MPDZ, NAA16, RP11-74D7.1, EFCAB13, ZNF451, TAS2R18P, FAM13C, HERC1, ZNF207, SCAF8, BMPR1A, ZBED6, PARP6,
MAP4K5, FER, VMP1, ZNF594, TDRD3, CEP192, WDFY2, PCGF5, CLIP1, PARP8, RP11-393I2.2, RNMT, DOCK1, BRWD1, DOCK11, CREBBP, ICE2, UBN2, LCOR, DNAJC3, TLK2, MARK3, LATS1, STARD13, TVP23C,
ARID5B, ZNF235, SLK, UBR2, ZKSCAN8, KANSL1L, INVS, YLPM1, PHF3, ATXN2, RP11-437B10.1, TNRC6A, TET1, CC2D2A, ACSS3, PSMD10P1, RP11-347C12.1, BTAF1, AFF1, PIK3C2A, NEDD4, USP53, MTCYBP3, RP11-288K12.1, RP11-578F21.1,
PLEKHA5, SLC68A2P, CACUL1, KLC1, TENT2, CNOT2, CLEC2D, ANKRD50, ZNF292, SFMBT2, FNTAP2, CSGALNACT2, BPTF, ZC3H14, FMNL2, ARID1B, EPC1, PCF11, REL, TRPM7, TRIM13, CTNND1, PDE3B, PPP1R12B, HOOK3,
PTPN14, RP11-632K20.7, KLHDC1, ALMS1, PPP4R3A, INSYN2A, SECISBP2, CCNB2P1, KIAA0825, PRKD3, TSHR, ETV6, STAM2, JMY, APC, CNTN3, ZNF280D, NDEL1, CPSF6, SBF2, B3GALNT2, CFLAR, NFAT5, HERC4, SS18
